# RP11-977G19.14

Organism: Homo sapiens
Source: miEAA, NPInter mature

microRNAs (1):
hsa-miR-106a-3p
